Organism: Homo sapiens
Source: DSigDB
Evidence: PubChem bioassay activity

Targets (7):
- AR (androgen receptor): Ratio Potency (uM) 0.0337801 uM; Potency 0.1059 uM; AR Potency (uM) 0.138548 uM
- HSPB1 (heat shock protein family B (small) member 1): Ratio Potency (uM) 0.188322 uM
- VDR (vitamin D receptor)
- NFE2L2 (NFE2 like bZIP transcription factor 2): Ratio Potency (uM) 0.0446581 uM; Potency 0.0668 uM
- ESR1 (estrogen receptor 1): Ratio Potency (uM) 0.0600704 uM; ER Potency (uM) 0.174422 uM; Potency 0.1883 uM; Potency 0.6007 uM
- TDP1 (tyrosyl-DNA phosphodiesterase 1): Potency 0.0042 uM; Potency 0.0067 uM
- CYP19A1 (cytochrome P450 family 19 subfamily A member 1): Potency 0.0335 uM

Compound: Carfilzomib
